Organism: Canis lupus familiaris
Source: Gene Ontology annotations
Aspect: cellular component
Evidence codes: IBA biological aspect of ancestor; IEA electronic annotation

Genes annotated directly (5):
- APOC2 (apolipoprotein C2): part of, IEA; IBA
- APOA5 (apolipoprotein A5): part of, IBA; IEA
- APOA4 (apolipoprotein A4): part of, IBA; IEA
- APOA1 (apolipoprotein A1): part of, IBA; IEA
- APOC3 (apolipoprotein C3): part of, IEA; IBA

Genes annotated directly: part of, IEA (4):
APOA2 APOB APOE APOH

GO term: chylomicron
A large lipoprotein particle (diameter 75-1200 nm) composed of a central core of triglycerides and cholesterol surrounded by a protein-phospholipid coating. The proteins include one molecule of apolipoprotein B-48 and may include a variety of apolipoproteins, including APOAs, APOCs and APOE. Chylomicrons are found in blood or lymph and carry lipids from the intestines into other body tissues.
Identifier: GO:0042627
Parent terms: is a plasma lipoprotein particle
Child terms with annotated genes: mature chylomicron (1); chylomicron remnant (1)
